Melioribacter roseus P3M-2: curated Gene Ontology annotations
Source: UniProt-GOA
Evidence codes: EXP inferred from experiment

sucrose synthase activity (molecular function, GO:0016157)
- MROS_1314 (Sucrose synthase): enables, EXP PMID:25846332
